# PMC4172957 F5

Organism: Homo sapiens
Source: Enrichr library PFOCR Pathways 2023
Set type: genes read from a pathway figure of a published paper
Resource: https://pfocr.wikipathways.org/

Genes (15):
- IRF9 (interferon regulatory factor 9)
- HMGB1 (high mobility group box 1)
- JAK2 (Janus kinase 2)
- PIK3R1 (phosphoinositide-3-kinase regulatory subunit 1)
- IFNG (interferon gamma)
- PSMB8 (proteasome 20S subunit beta 8)
- IFIT3 (interferon induced protein with tetratricopeptide repeats 3)
- MERTK (MER proto-oncogene, tyrosine kinase)
- HRH1 (histamine receptor H1)
- IL12RB1 (interleukin 12 receptor subunit beta 1)
- BCL3 (BCL3 transcription coactivator)
- MOG (myelin oligodendrocyte glycoprotein)
- IFIT3B
- SOCS1 (suppressor of cytokine signaling 1)
- TYK2 (tyrosine kinase 2)

Study: PMC4172957
